Organism: Homo sapiens
Source: Harmonizome dataset CTD Gene-Disease Associations
Set type: disease
Association: gene-disease associations by manual literature curation
Measurement: association by literature curation

Genes (11):
PTPN11, RAF1, MAP2K1, MAP2K2, HRAS, BRAF, KRAS, SHOC2, EPHA2, SOS1, NRAS

Gene set: Noonan Syndrome
OMIM mapping confirmed by DO. [SN]. (Human Disease Ontology, DOID_3490)
Link: http://ctdbase.org/detail.go?type=disease&acc=MESH:D009634
